Organism: Gallus gallus
Source: miRDB v6.0
Method: targets predicted by MirTarget, scored from 50 to 100; a score above 80 is most likely real

Predicted targets, score 80 to 90 (42):
- ICA1 (islet cell autoantigen 1)
- RAP1GAP3 (RAP1 GTPase activating protein 3)
- TPM1 (tropomyosin 1)
- SLC26A5 (solute carrier family 26 member 5)
- LOC418423 (uncharacterized LOC418423)
- FOXM1 (forkhead box M1)
- GNA14 (G protein subunit alpha 14)
- USP49 (ubiquitin specific peptidase 49)
- XKR6 (XK related 6)
- CCDC166 (coiled-coil domain containing 166)
- UBXN7 (UBX domain protein 7)
- ELP4 (elongator acetyltransferase complex subunit 4)
- HSPH1 (heat shock protein family H (Hsp110) member 1)
- EVA1A (eva-1 homolog A, regulator of programmed cell death)
- GPC5 (glypican 5)
- CCL36 (C-C motif chemokine ligand 33)
- EMC7 (ER membrane protein complex subunit 7)
- PDSS1 (prenyl (decaprenyl) diphosphate synthase, subunit 1)
- CTBP2 (C-terminal binding protein 2)
- NUCB2 (nucleobindin 2)
- ETF1 (eukaryotic translation termination factor 1)
- GALNT12 (polypeptide N-acetylgalactosaminyltransferase 12)
- CDC42BPA (CDC42 binding protein kinase alpha)
- SLC35A5 (solute carrier family 35 member A5)
- BCL9 (BCL9 transcription coactivator)
- SMYD2 (SET and MYND domain containing 2)
- SAMSN1 (SAM domain, SH3 domain and nuclear localization signals 1)
- FAM126A (family with sequence similarity 126 member A)
- ZMAT3 (zinc finger matrin-type 3)
- ZYG11B (zyg-11 family member B, cell cycle regulator)
- STK39 (serine/threonine kinase 39)
- PTP4A1 (protein tyrosine phosphatase type IVA, member 1)
- PRLHL (prolactin releasing hormone like)
- NAMPTP1 (nicotinamide phosphoribosyltransferase pseudogene 1)
- TEAD1 (TEA domain transcription factor 1)
- ZBTB2 (zinc finger and BTB domain containing 2)
- KLHL9 (kelch like family member 9)
- HPS5 (HPS5 biogenesis of lysosomal organelles complex 2 subunit 2)
- M6PR (mannose-6-phosphate receptor, cation dependent)
- PGR (progesterone receptor)
- ADAM17 (ADAM metallopeptidase domain 17)
- LRRC8A (leucine rich repeat containing 8 VRAC subunit A)

Predicted targets, score 90 to 100 (18):
- ATP2B1 (ATPase plasma membrane Ca2+ transporting 1)
- FAM84B (family with sequence similarity 84 member B)
- GGT7 (gamma-glutamyltransferase 7)
- EFCC1 (EF-hand and coiled-coil domain containing 1)
- VPS26A (VPS26, retromer complex component A)
- RAB7A (RAB7A, member RAS oncogene family)
- KPNA6 (karyopherin subunit alpha 6)
- GLOD5 (glyoxalase domain containing 5)
- SLC10A7 (solute carrier family 10 member 7)
- GAD1 (glutamate decarboxylase 1)
- TOLLIP (toll interacting protein)
- CCR2 (C-C motif chemokine receptor 2)
- SOGA1 (suppressor of glucose, autophagy associated 1)
- FBXO41 (F-box protein 41)
- FUBP1 (far upstream element binding protein 1)
- CCDC92 (coiled-coil domain containing 92)
- ATF1 (activating transcription factor 1)
- TNPO1 (transportin 1)

Transcript models since retired from RefSeq, score 80 or more (59):
XM_004937722, XM_004937723, XM_004937725, XM_004937731, XM_004938330, XM_004942771, XM_004949717, XM_004949718, XM_004949720, XM_015274645, XM_015276182, XM_015276183, XM_015276955, XM_015277123, XM_015277124, XM_015277127, XM_015278173, XM_015278174, XM_015278175, XM_015278176, XM_015278177, XM_015278178, XM_015278179, XM_015279569, XM_015281434,
XM_015281439, XM_015281573, XM_015281898, XM_015281900, XM_015282382, XM_015282383, XM_015283508, XM_015283509, XM_015283510, XM_015283511, XM_015283512, XM_015283513, XM_015283514, XM_015283515, XM_015283520, XM_015283659, XM_015285157, XM_015285158, XM_015285159, XM_015288794, XM_015288799, XM_015288805, XM_015288813, XM_015289456, XM_015289489,
XM_015289692, XM_015289828, XM_015291203, XM_015292274, XM_015292936, XM_414938, XM_415108, XM_417061, XM_418682

microRNA: gga-miR-6635-5p
